# Metabolism Of Cofactors R-HSA-8978934

Organism: Homo sapiens
Source: Enrichr library Reactome 2022
Set type: genes taking part in a curated pathway
Resource: https://reactome.org/download-data

Genes (19):
- AKT1 (AKT serine/threonine kinase 1)
- COQ7 (coenzyme Q7, hydroxylase)
- PDSS1 (decaprenyl diphosphate synthase subunit 1)
- COQ2 (coenzyme Q2, polyprenyltransferase)
- CALM1 (calmodulin 1)
- PRKG2 (protein kinase cGMP-dependent 2)
- COQ6 (coenzyme Q6, monooxygenase)
- PDSS2 (decaprenyl diphosphate synthase subunit 2)
- PTS (6-pyruvoyltetrahydropterin synthase)
- GCH1 (GTP cyclohydrolase 1)
- NANOS3 (nanos C2HC-type zinc finger 3)
- COQ3 (coenzyme Q3, methyltransferase)
- COQ5 (coenzyme Q5, methyltransferase)
- COQ9 (coenzyme Q9)
- TACR1 (tachykinin receptor 1)
- IDH1 (isocitrate dehydrogenase (NADP(+)) 1)
- DHFR (dihydrofolate reductase)
- HSP90AA1 (heat shock protein 90 alpha family class A member 1)
- GCHFR (GTP cyclohydrolase I feedback regulator)
